Organism: Drosophila melanogaster
Source: FlyEnrichr library GO Molecular Function 2018
Set type: genes annotated to a Gene Ontology molecular function

Genes (15):
- Ercc1 (Ercc1)
- mre11 (meiotic recombination 11)
- mus201 (mutagen-sensitive 201)
- Fen1 (Flap endonuclease 1)
- rad50 (rad50)
- spn-A (spindle A)
- mei-9 (meiotic 9)
- slx1 (nuclease slx1)
- mei-W68 (meiotic W68)
- CG6171 (uncharacterized protein)
- Gen (XPG-like endonuclease)
- EndoG (Endonuclease G)
- spn-D (spindle D)
- tos (tosca)
- DNaseII (Deoxyribonuclease II)

Gene list: endodeoxyribonuclease activity (GO:0004520)
